utilization of carbon source: absent (starch)
Saccharomyces cerevisiae S288C, Saccharomyces Genome Database phenotype annotations

Parent terms: is a utilization of carbon source: absent

Genes whose perturbation gives this phenotype (1):
- SNF1 (AMP-activated serine/threonine-protein kinase catalytic subunit SNF1): reduction of function, classical genetics PMID:8322516
